# G protein-coupled opsin signaling pathway

Organism: Sus scrofa
Source: Gene Ontology annotations
Aspect: biological process
Evidence codes: ISS sequence or structural similarity

A G protein-coupled receptor signaling pathway that starts with an opsin being activated by a photon, and ending with the light signal being trasmitted through the synapses. The signal can be transmitted via different Galpha subunits types: Go, Gs, Gq, and Gt.

Genes annotated directly (1):
- RHO (rhodopsin): involved in, ISS

Further genes annotated to more specific terms (1):
- PDE6C (phosphodiesterase 6C)

Identifier: GO:0016056
Synonyms: G protein-mediated opsin signaling pathway; rhodopsin mediated phototransduction; rhodopsin mediated signalling pathway; rhodopsin signaling
Parent terms: is a G protein-coupled receptor signaling pathway; is a phototransduction; is a cellular response to light stimulus; part of phototransduction, visible light
Child terms with annotated genes: transducin-mediated opsin signaling pathway (2)
